Organism: Mus musculus
Source: Gene Ontology annotations
Aspect: molecular function
Evidence codes: IBA biological aspect of ancestor; IEA electronic annotation; ISO sequence orthology; ISS sequence or structural similarity

Genes annotated directly (1):
- Mmachc (methylmalonic aciduria cblC type, with homocystinuria): enables, IEA; ISS; IBA; ISO; 1 more

GO term: cyanocobalamin reductase (cyanide-eliminating) (NADP+) activity
Catalysis of the reaction: cob(I)alamin + hydrogen cyanide + NADP+ = cyanocob(III)alamin + H+ + NADPH.
Identifier: GO:0033787
Parent terms: is a oxidoreductase activity, acting on metal ions, NAD or NADP as acceptor
